Organism: Mus musculus
Source: Enrichr library MGI Mammalian Phenotype 2017
Set type: genes associated with a phenotype

Genes (30):
Sptbn4 Igf1 Aqp4 Dmd Lrrc4 Hpn Atp2b2 Clrn1 Gabra5 Cldn11 Sod1 Scn8a Lrig1 Csf1 Dnm1 Fbxo2 Mbp Esrrg Gabrb3 Gabrb2 Nipbl Large1 Cplx1 Slc1a3 Lrig2
Spry2 Aspa Ntng2 Gjc3 Casp3

Gene set: MP:0011966 abnormal auditory brainstem response waveform shape
